# ZNF700 (zinc finger protein 700)

Organism: Homo sapiens
Source: ChEA3 tissue library, liver
Content: genes co-expressed with the factor in samples of this tissue

Co-expressed genes (300):
CLK4, CCNT2, GEN1, PAN2, SLC25A27, N4BP2L2, DCUN1D4, REV1, GSDMB, ABCA9, ZNF224, ZNF10, GOLGA8N, ZNF44, TRIM66, ABCA5, CYP4F3, TENM1, FAM76B, ZNF266, PCMTD2, PFKFB1, ELP2, ZMAT1, LPAL2,
TAPT1, IMPA1, SRSF11, ABHD18, PAH, ENOSF1, UBAP1L, SEC31B, WDR59, MTND5P1, CEP43, VXN, TRIM52, YTHDC2, NR2C1, CYP4V2, ABCA8, CEPT1, THOC1, TRPV1, RAPH1, UTS2B, MTND4P20, RRN3P1, ZNF780B,
SCML1, CLK1, ZNF788P, MON2, PER3, GRAMD1C, AFM, NADK2, TNRC6A, SMAD4, FYB2, ABCA10, ABCG5, AKR1C6P, NBPF8, MIA2, EP400P1, KLKB1, ATG2B, RP5-966M1.6, CEP95, TDRD6, GYS2, SEPSECS, ZNF493,
F11, C4BPB, NUGGC, TENT2, PUS10, NUDT13, GCKR, ADHFE1, ZNF75D, STAT2, FAM111A, ARK2C, ADH6, AGO4, ZFP1, AMY2B, GPBP1L1, NSUN6, TMX3, CENATAC, ZNF789, ATOSA, MMUT, PDE8A, MTCYBP21,
MTERF2, RAP2C, CBR4, IKZF5, PNISR, F13B, EPB41L5, SLC6A12, RBM26, ERI2, RBL2, CLUHP3, CECR2, ACAD11, PNN, GOLGA8J, GCLC, TUBE1, LIG4, MREG, PUM2, CELF1, GTF2IP20, FMO3, GOLGA6A,
UBR2, TMEM131L, LARP1B, ENPEP, BIVM, ZKSCAN1, C8A, SS18L1, ACSM2A, MASP1, ADIPOR2, ZNF326, ATL2, SLC17A4, BCO2, TMEM198B, XDH, PCF11, GHR, SFXN2, PAXBP1, GOLGA8S, RNASE13, STAG3L5P, SLC25A16,
SLC6A16, SLC25A13, ZNF799, RBM6, OGA, KRIT1, USPL1, N4BP2L1, CLPX, CFAP44, XAF1, MFSD8, MTMR10, AGAP4, CCDC198, NHLRC3, GLYATL1, PEX1, DEPDC7, SORL1, TRAPPC8, SLC17A3, SNX1, CREBZF, PROZ,
GTF2IRD2B, MST1P2, NDRG2, KANSL1L, SATB1, AHSA2P, ECHDC2, NPIPB4, ANGPTL3, B4GALNT2, CSAD, TRA2A, DMGDH, ZNF385B, SLCO1B1, KMO, DOP1A, AZGP1P1, ERCC5, CYP2C9, PBLD, CCDC39, HDAC6, ASPA, TTC14,
MTARC2, PNPLA7, FMO4, ABCC6P1, ZNF540, DCAF8, AC005336.4, CMTR2, SLC22A25, DMTF1, ORC2, TRANK1, CFAP70, ERMARD, RP11-488L18.4, TBCEL, AGAP6, GRB14, ADH1B, TIA1, FAM47E, PPP1R3B, NR1H4, SLC28A1, UBR3,
RP11-545J16.1, IFNLR1, ENTPD5, LONP2, PARP14, DBT, ZNF274, ADH1A, SPATA13, ZNF833P, NAPEPLD, C3P1, ADAT2, HERC2P9, GBP7, RANBP10, DDI2, PTPN3, F9, ZDHHC17, ST3GAL6, SLC35D1, ITCH, CCDC125, ZNF24,
PAIP2B, SLC38A4, NHLRC2, PI4K2B, HAO1, OTUD4, GAS2, CYP2C19, PDE3B, TMT1A, AVIL, MACO1, CTD-2299I21.1, LARP4, ALDH5A1, RP11-326A19.5, FRRS1, AGAP9, PALMD, CCDC150, PPWD1, TRPM7, CARF, PON1, HMGB3P10,
IPMK, ECM2, TMEM161B, OR10J6P, KAT2B, NIPAL1, KLHL2, CYP3A5, SIRT5, CYP2C8, SEC24B, NXF5, MTND4P19, ACOX2, SLC2A2, DGLUCY, CIRBP, MTTP, PHAF1, BDH1, UPB1, EHHADH, MST1L, UROC1, ACSM2B
